GO term: high-density lipoprotein particle remodeling
Species: Gallus gallus
Database: Gene Ontology annotations
Description: The acquisition, loss or modification of a protein or lipid within a high-density lipoprotein particle, including the hydrolysis of triglyceride by hepatic lipase, with the subsequent loss of free fatty acid, and the transfer of cholesterol esters from LDL to a triglyceride-rich lipoprotein particle by cholesteryl ester transfer protein (CETP), with the simultaneous transfer of triglyceride to LDL.
Identifier: GO:0034375
Synonyms: HDL remodeling; HDL remodelling; high-density lipoprotein particle remodelling
Parent terms: is a plasma lipoprotein particle remodeling
Aspect: biological process
Evidence codes: IBA biological aspect of ancestor; IEA electronic annotation; ISS sequence or structural similarity

Genes annotated directly (4):
- CETP (cholesteryl ester transfer protein): involved in, IBA; IEA; ISS
- LIPG (lipase G, endothelial type): involved in, IBA; IEA
- LIPC (lipase C, hepatic type): involved in, IBA; IEA
- PLTP (phospholipid transfer protein): involved in, IBA; IEA

Genes annotated directly: involved in, IEA (6):
ABCA5, LCAT, APOA1, APOA4, SCARB1, ABCG1

Genes annotated directly: involved in, IBA (4):
LOC771362, LPL, PNLIPRP1, PNLIPRP3
